Organism: Homo sapiens
Source: Probes & Drugs

Targets (13):
- CA1 (carbonic anhydrase 1): biochemical pActivity 8.05
- CA12 (carbonic anhydrase 12): biochemical pActivity 8.46
- CA13 (carbonic anhydrase 13): biochemical pActivity 7.74
- CA14 (carbonic anhydrase 14): biochemical pActivity 7.57
- CA15: biochemical pActivity 7.21
- CA2 (carbonic anhydrase 2): biochemical pActivity 8.05
- CA4 (carbonic anhydrase 4): biochemical pActivity 5.07
- CA5A (carbonic anhydrase 5A): biochemical pActivity 7.38
- CA5B (carbonic anhydrase 5B): biochemical pActivity 7.48
- CA6 (carbonic anhydrase 6): biochemical pActivity 8.0
- CA7 (carbonic anhydrase 7): biochemical pActivity 8.46
- CA9 (carbonic anhydrase 9): biochemical pActivity 7.28
- MTCA1: biochemical pActivity 6.13

Compound: dorzolamide
